Choristoma
Rattus norvegicus, Rat Genome Database disease ontology annotations

A mass of histologically normal tissue present in an abnormal location.

Identifier: DOID:9000660
Synonyms: Aberrant Tissue; Aberrant Tissues; Choristomas; Ectopic Tissue; Ectopic Tissues; Heterotopic Tissue
Parent terms: is a Anatomical Pathological Conditions
Evidence codes: ISO sequence orthology

Genes annotated directly (9):
- Nipbl (NIPBL, cohesin loading factor): ISO from ClinVar PMID:15146185
- Adgrg1 (adhesion G protein-coupled receptor G1): ISO from ClinVar
- Pafah1b1 (platelet-activating factor acetylhydrolase 1b, regulatory subunit 1): ISO from ClinVar PMID:10441340
- Tubb2b (tubulin, beta 2B class IIb): ISO from ClinVar PMID:22591407
- Tbl1xr1 (TBL1X/Y related 1): ISO from ClinVar PMID:35101336
- Rbpj (recombination signal binding protein for immunoglobulin kappa J region): ISO from ClinVar
- Mtor (mechanistic target of rapamycin kinase): ISO from ClinVar PMID:25741868
- Col11a1 (collagen type XI alpha 1 chain): ISO from ClinVar PMID:25741868
- Pdcd10 (programmed cell death 10): ISO from ClinVar PMID:24689081
